DNA-dependent protein kinase catalytic (PRKDC)
Therapeutic Target Database, clinical trial target

Gene: PRKDC
Synonyms: p460; HYRC1; HYRC; DNPK1; DNA-dependent protein kinase catalytic subunit; DNA-PKcs; DNA-PK catalytic subunit
Class: Kinase
EC number: EC 2.7.11.1
Function: Serine/threonine-protein kinase that acts as a molecular sensor for DNA damage. Involved in DNA non-homologous end joining (NHEJ) required for double-strand break (DSB) repair and V(D)J recombination. Must be bound to DNA to express its catalytic properties. Promotes processing of hairpin DNA structures in V(D)J recombination by activation of the hairpin endonuclease artemis (DCLRE1C). The assembly of the DNA-PK complex at DNA ends is also required for the NHEJ ligation step. Required to protect and align broken ends of DNA. May also act as a scaffold protein to aid the localization of DNA repair proteins to the site of damage. Found at the ends of chromosomes, suggesting a further role in the maintenance of telomeric stability and the prevention of chromosomal end fusion. Also involved in modulation of transcription. Recognizes the substrate consensus sequence [ST]-Q. Phosphorylates 'Ser-139' of histone variant H2AX/H2AFX, thereby regulating DNA damage response mechanism. Phosphorylates DCLRE1C, c-Abl/ABL1, histone H1, HSPCA, c-jun/JUN, p53/TP53, PARP1, POU2F1, DHX9, FH, SRF, XRCC1, XRCC1, XRCC4, XRCC5, XRCC6, WRN, MYC and RFA2. Can phosphorylate C1D not only in the presence of linear DNA but also in the presence of supercoiled DNA. Ability to phosphorylate p53/TP53 in the presence of supercoiled DNA is dependent on C1D. Contributes to the determination of the circadian period length by antagonizing phosphorylation of CRY1 'Ser-588' and increasing CRY1 protein stability, most likely through an indirect mechanism (By similarity). Plays a role in the regulation of DNA virus-mediated innate immune response by assembling into the HDP-RNP complex, a complex that serves as a platform for IRF3 phosphorylation and subsequent innate immune response activation through the cGAS-STING pathway.

Drugs by highest clinical status
Phase 1/2: M3814 (inhibitor); AZD7648
Phase 1: M9831 (inhibitor)
Investigative: 2-morpholino-6-(thianthren-1-yl)-4H-chromen-4-one (inhibitor); 2-(4-methoxyphenyl)-6-morpholino-4H-pyran-4-one (inhibitor); 2-(1H-indol-5-yl)-6-morpholino-4H-pyran-4-one (inhibitor); 8-(2-acetylphenyl)-2-morpholin-4-ylchromen-4-one (inhibitor); 8-(4-acetylphenyl)-2-morpholin-4-ylchromen-4-one (inhibitor); 8-(1H-indol-5-yl)-2-morpholin-4-ylchromen-4-one (inhibitor); 3-(6-morpholino-4-oxo-4H-pyran-2-yl)benzaldehyde (inhibitor); 2-morpholino-6-(thiophen-2-yl)-4H-pyran-4-one (inhibitor); 2-(2-methoxyphenyl)-6-morpholino-4H-pyran-4-one (inhibitor); 2-(4-Amino-phenyl)-benzo[h]chromen-4-one (inhibitor); 2-(4-chlorophenyl)-6-morpholino-4H-pyran-4-one (inhibitor); 7-benzoyloxy-2-(morpholin-4-yl)-chromen-4-one (inhibitor); 2-(furan-2-yl)-6-morpholino-4H-pyran-4-one (inhibitor); 2-Thiomorpholin-4-yl-pyrido[1,2-a]pyrimidin-4-one (inhibitor); 6-(2-acetylphenyl)-2-morpholin-4-ylchromen-4-one (inhibitor); 2-(2-aminophenyl)-6-morpholino-4H-pyran-4-one (inhibitor); 2-dibenzofuran-4-yl-6-morpholin-4-yl-pyran-4-one (inhibitor); 2-(2-Fluoro-phenyl)-benzo[h]chromen-4-one (inhibitor); 2-morpholin-4-yl-6-phenyl-4H-thiopyran-4-one (inhibitor); AMA37 (inhibitor); 6-(3-hydroxyphenyl)-2-morpholino-4H-chromen-4-one (inhibitor); 2-(3-acetylphenyl)-6-morpholino-4H-pyran-4-one (inhibitor); 4-Thiomorpholin-4-yl-benzo[g]chromen-2-one (inhibitor); 2-morpholin-4-yl-8-styrylchromen-4-one (inhibitor); ShRNA molecule silencing DNAPK radiosensitizer; 2-morpholin-4-yl-8-naphthalen-2-ylchromen-4-one (inhibitor); 6-Chloro-4-morpholin-4-yl-chromen-2-one (inhibitor); 7-phenyloxyethoxy-2-morpholin-4-yl-chromen-4-one (inhibitor); 1-Morpholin-4-yl-benzo[f]chromen-3-one (inhibitor); 3-morpholino-1H-benzo[f]chromen-1-one (inhibitor); KU-55933 (inhibitor); 6-Methoxy-4-morpholin-4-yl-chromen-2-one (inhibitor); 8-furan-2-yl-2-morpholin-4-ylchromen-4-one (inhibitor); IC86621 (inhibitor); 8-(3-hydroxyphenyl)-2-morpholin-4-ylchromen-4-one (inhibitor); 7-phenylethoxy-2-morpholin-4-yl-chromen-4-one (inhibitor); 8-Methoxy-4-morpholin-4-yl-chromen-2-one (inhibitor); 4-Morpholin-4-yl-benzo[g]chromen-2-one (inhibitor); 2-(4-fluorophenyl)-6-morpholino-4H-pyran-4-one (inhibitor); 2-biphenyl-4-yl-6-morpholin-4-yl-pyran-4-one (inhibitor); 3-(6-morpholino-4-oxo-4H-pyran-2-yl)benzonitrile (inhibitor); 6-tert-Butyl-2-morpholin-4-yl-4H-thiopyran-4-one (inhibitor); 2-thiomorpholino-4H-benzo[h]chromen-4-one (inhibitor); 2-[1,4]Oxazepan-4-yl-benzo[h]chromen-4-one (inhibitor); 2-Morpholin-4-yl-6-phenyl-chromen-4-one (inhibitor); 2-(piperidin-1-yl)-4H-benzo[h]chromen-4-one (inhibitor); 6-isopropyl-2-morpholin-4-yl-4H-thiopyran-4-one (inhibitor); 2-morpholin-4-yl-8-phenoxathiin-4-ylchromen-4-one (inhibitor); 7-hydroxy-2-(morpholin-4-yl)chromen-4-one (inhibitor); 2-morpholinobenzo[h]quinolin-4(1H)-one (inhibitor); 8-Methyl-2-morpholin-4-yl-chromen-4-one (inhibitor); 2-morpholino-6-styryl-4H-pyran-4-one (inhibitor); 4-Morpholin-4-yl-benzo[h]chromen-2-one (inhibitor); 7-benzyloxy-2-(morpholin-4-yl)-chromen-4-one (inhibitor); 8-biphenyl-2-yl-2-morpholin-4-ylchromen-4-one (inhibitor); 2-morpholin-4-yl-8-thiophen-3-ylchromen-4-one (inhibitor); 6-(4-fluorostyryl)-2-morpholino-4H-chromen-4-one (inhibitor); 4-Morpholin-4-yl-chromen-2-one (inhibitor); 6-Methyl-4-morpholin-4-yl-chromen-2-one (inhibitor); 6-biphenyl-2-yl-2-morpholin-4-yl-chromen-4-one (inhibitor)
Investigative: 4-(6-morpholino-4-oxo-4H-pyran-2-yl)benzonitrile (inhibitor); 6-(4-chlorophenyl)-4-morpholino-2H-pyran-2-one (inhibitor); 8-dibenzofuran-4-yl-2-morpholin-4-ylchromen-4-one (inhibitor); 2-(3-Fluoro-phenyl)-benzo[h]chromen-4-one (inhibitor); 3-(6-morpholino-4-oxo-4H-pyran-2-yl)benzoic acid (inhibitor); 4-Piperidin-1-yl-chromen-2-one (inhibitor); 6-(4-chlorophenyl)-2-morpholin-4-ylpyridin-4-ol (inhibitor); 4-morpholino-6-phenyl-2H-pyran-2-one (inhibitor); 8-Phenyl-2-thiomorpholin-4-yl-chromen-4-one (inhibitor); 2-(3-methoxyphenyl)-6-morpholino-4H-pyran-4-one (inhibitor); 2-morpholin-4-yl-8-thiophen-2-ylchromen-4-one (inhibitor); 7-Methoxy-4-morpholin-4-yl-chromen-2-one (inhibitor); 2-(benzofuran-2-yl)-6-morpholino-4H-pyran-4-one (inhibitor); 7-propoxy-2-(morpholin-4-yl)-chromen-4-one (inhibitor); 7-ethyloxyethoxy-2-morpholin-4-yl-chromen-4-one (inhibitor); 2-morpholino-6-(naphthalen-1-yl)-4H-pyran-4-one (inhibitor); 2-Pyridin-3-yl-benzo[h]chromen-4-one (inhibitor); 8-Phenyl-2-piperidin-1-yl-chromen-4-one (inhibitor); 2-morpholino-6-(naphthalen-2-yl)-4H-pyran-4-one (inhibitor); 8-Methoxy-2-morpholin-4-yl-chromen-4-one (inhibitor); 2-morpholino-6-phenyl-4H-pyran-4-one (inhibitor); 2-morpholino-6-(thiophen-3-yl)-4H-pyran-4-one (inhibitor); 8-(4-hydroxyphenyl)-2-morpholin-4-ylchromen-4-one (inhibitor); 6-(4-hydroxyphenyl)-2-morpholino-4H-chromen-4-one (inhibitor); 2-morpholino-4H-benzo[g]chromen-4-one (inhibitor); 8-Methyl-4-morpholin-4-yl-chromen-2-one (inhibitor); 2-Morpholin-4-yl-pyrido[1,2-a]pyrimidin-4-one (inhibitor); 8-(4-chlorophenyl)-2-morpholin-4-ylchromen-4-one (inhibitor); 2-Pyrrolidin-1-yl-benzo[h]chromen-4-one (inhibitor); 2-Morpholin-4-yl-benzo[h]chromene-4-thione (inhibitor); 2-morpholino-6-(naphthalen-1-yl)-4H-chromen-4-one (inhibitor); NU-7432 (inhibitor); 6-(4-methoxyphenyl)-4-morpholino-2H-pyran-2-one (inhibitor); 2-morpholino-6-(quinolin-8-yl)-4H-pyran-4-one (inhibitor); 7-Methoxy-2-morpholin-4-yl-chromen-4-one (inhibitor); ALPHA-NAPHTHOFLAVONE (inhibitor); 2-Morpholin-4-yl-pyrimido[2,1-a]isoquinolin-4-one (inhibitor); 2-(2-Methyl-morpholin-4-yl)-benzo[h]chromen-4-one (inhibitor); PIK-75 (inhibitor); KU-0060648 (inhibitor); LY-292223 (inhibitor); Ethyl 1-[(1H-benzimidazol-2(3H)one-5-yl)sulfonyl]-1H-pyrrole-2-carboxylate (inhibitor); PP121 (inhibitor)
